# positive regulation of kidney smooth muscle cell differentiation

Organism: Bos taurus
Source: Gene Ontology annotations
Aspect: biological process
Evidence codes: IEA electronic annotation

Any process that activates or increases the frequency, rate or extent of kidney smooth muscle cell differentiation.

Genes annotated directly (1):
- SHH (sonic hedgehog signaling molecule): involved in, IEA

Identifier: GO:2000358
Parent terms: is a positive regulation of smooth muscle cell differentiation; is a regulation of kidney smooth muscle cell differentiation
Regulates: positively regulates kidney smooth muscle cell differentiation
